regulation of growth hormone receptor signaling pathway
Homo sapiens, Gene Ontology annotations

Any process that modulates the rate, frequency or extent of the growth hormone receptor signaling pathway. The growth hormone receptor signaling pathway is the series of molecular signals generated as a consequence of growth hormone receptor binding to its physiological ligand.

Identifier: GO:0060398
Synonyms: regulation of growth hormone receptor signalling pathway
Parent terms: is a regulation of signal transduction
Regulates: regulates growth hormone receptor signaling pathway
Child terms with annotated genes: positive regulation of growth hormone receptor signaling pathway (3); negative regulation of growth hormone receptor signaling pathway (3)
Aspect: biological process
Evidence codes: NAS non-traceable author statement

Genes annotated directly (1):
- HNF4A (hepatocyte nuclear factor 4 alpha): involved in, NAS PMID:17991764

Further genes annotated to more specific terms (6):
GDF15, GHRL, JAK2, LEPROT, MBD5, SOCS2
